GO term: chorion development
Species: Mus musculus
Database: Gene Ontology annotations
Description: The biological process whose specific outcome is the progression of a chorion from an initial condition to its mature state. This process begins with the formation of the structure and ends with the mature structure. The chorion is an extraembryonic membrane.
Identifier: GO:0060717
Parent terms: is a extraembryonic membrane development
Child terms with annotated genes: chorionic trophoblast cell differentiation (7)
Aspect: biological process
Evidence codes: IMP mutant phenotype

Genes annotated directly (4):
- Dnajb6 (DnaJ heat shock protein family (Hsp40) member B6): acts upstream of or within, IMP (results in development of chorion) PMID:21972064
- Pagr1a (PAXIP1 associated glutamate rich protein 1A): acts upstream of or within, IMP PMID:24633704
- Paxip1 (PAX interacting (with transcription-activation domain) protein 1): involved in, IMP PMID:18710940
- Tmed2 (transmembrane p24 trafficking protein 2): acts upstream of or within, IMP (occurs in chorion ectoderm) PMID:30236446

Further genes annotated to more specific terms (7):
- Ascl2 (achaete-scute family bHLH transcription factor 2)
- Dnmt3l (DNA methyltransferase 3-like)
- E2f7 (E2F transcription factor 7)
- E2f8 (E2F transcription factor 8)
- Fzd5 (frizzled class receptor 5)
- Htra1 (HtrA serine peptidase 1)
- Map3k4 (mitogen-activated protein kinase kinase kinase 4)
